# PMC5414291-13045 2017 472 MOESM1 ESM.docx-1-GATA3 GATA3

Organism: Homo sapiens
Source: Enrichr library Rummagene transcription factors
Set type: gene sets mined from supplementary tables of open-access papers
Resource: https://rummagene.com/

Genes (19):
HSD17B4 IDO1 IL6 HIF3A IRF4 HOXA9 MROH7 IDH1 GSN IKZF1 HINT1 HCN1 HUWE1 IL6R IFI30 HIF1A IDH2 GDF15 CSF3

Study: PMC5414291
